Organism: Homo sapiens
Source: miEAA, GO Annotations indirect mature

microRNAs (108):
- hsa-let-7f-1-3p
- hsa-let-7g-3p
- hsa-let-7i-3p
- hsa-miR-106b-5p
- hsa-miR-10a-5p
- hsa-miR-1179
- hsa-miR-1207-5p
- hsa-miR-122-5p
- hsa-miR-1228-3p
- hsa-miR-1271-5p
- hsa-miR-1273h-5p
- hsa-miR-149-3p
- hsa-miR-15a-5p
- hsa-miR-15b-5p
- hsa-miR-16-5p
- hsa-miR-17-5p
- hsa-miR-182-5p
- hsa-miR-188-5p
- hsa-miR-192-5p
- hsa-miR-195-5p
- hsa-miR-204-5p
- hsa-miR-20a-5p
- hsa-miR-20b-5p
- hsa-miR-211-5p
- hsa-miR-2114-3p
- hsa-miR-212-5p
- hsa-miR-215-5p
- hsa-miR-29a-5p
- hsa-miR-30a-5p
- hsa-miR-30b-3p
- hsa-miR-30b-5p
- hsa-miR-30c-5p
- hsa-miR-30d-5p
- hsa-miR-30e-5p
- hsa-miR-3124-3p
- hsa-miR-3160-3p
- hsa-miR-3189-3p
- hsa-miR-3192-5p
- hsa-miR-335-5p
- hsa-miR-3616-3p
- hsa-miR-3662
- hsa-miR-3689a-3p
- hsa-miR-3689b-3p
- hsa-miR-3689c
- hsa-miR-3689d
- hsa-miR-377-5p
- hsa-miR-383-3p
- hsa-miR-424-5p
- hsa-miR-448
- hsa-miR-4487
- hsa-miR-455-3p
- hsa-miR-4645-3p
- hsa-miR-4661-3p
- hsa-miR-4728-5p
- hsa-miR-4736
- hsa-miR-4755-5p
- hsa-miR-4761-3p
- hsa-miR-4763-3p
- hsa-miR-4777-5p
- hsa-miR-4780
- hsa-miR-497-5p
- hsa-miR-5006-3p
- hsa-miR-5007-3p
- hsa-miR-502-5p
- hsa-miR-518d-5p
- hsa-miR-518e-5p
- hsa-miR-518f-5p
- hsa-miR-519a-5p
- hsa-miR-519b-5p
- hsa-miR-519c-5p
- hsa-miR-519d-3p
- hsa-miR-520c-5p
- hsa-miR-521
- hsa-miR-522-5p
- hsa-miR-523-5p
- hsa-miR-526a-5p
- hsa-miR-558
- hsa-miR-5700
- hsa-miR-6086
- hsa-miR-6134
- hsa-miR-623
- hsa-miR-647
- hsa-miR-6499-3p
- hsa-miR-6516-5p
- hsa-miR-659-3p
- hsa-miR-6779-5p
- hsa-miR-6780a-5p
- hsa-miR-6780b-3p
- hsa-miR-6785-5p
- hsa-miR-6792-5p
- hsa-miR-6799-5p
- hsa-miR-6807-5p
- hsa-miR-6823-3p
- hsa-miR-6832-3p
- hsa-miR-6838-5p
- hsa-miR-6842-3p
- hsa-miR-6851-5p
- hsa-miR-6866-3p
- hsa-miR-6880-5p
- hsa-miR-6883-5p
- hsa-miR-7106-5p
- hsa-miR-7150
- hsa-miR-7847-3p
- hsa-miR-877-3p
- hsa-miR-92a-1-5p
- hsa-miR-93-3p
- hsa-miR-93-5p
- hsa-miR-96-5p

microRNA set: A band (GO:0031672)
